SKI (SKI proto-oncogene)
Homo sapiens, TransmiR v3, ChIP-seq

Level 1: binding at a predicted promoter (297):
hsa-mir-4496, hsa-mir-655, hsa-mir-6753, hsa-mir-5584, hsa-mir-6129, hsa-mir-4674, hsa-mir-659, hsa-mir-626, hsa-mir-3132, hsa-mir-3150b, hsa-mir-6757, hsa-mir-6755, hsa-mir-12124, hsa-mir-1185-1, hsa-mir-4499, hsa-mir-1285-2, hsa-mir-548t, hsa-mir-636, hsa-mir-3064, hsa-mir-938, hsa-mir-5186, hsa-mir-941-5, hsa-mir-12115, hsa-mir-3942, hsa-mir-5087,
hsa-mir-7846, hsa-mir-3135a, hsa-mir-6775, hsa-mir-5698, hsa-mir-9-3, hsa-mir-6736, hsa-mir-640, hsa-mir-6760, hsa-mir-12122, hsa-mir-23a, hsa-mir-181a-2, hsa-mir-629, hsa-mir-5787, hsa-mir-2861, hsa-mir-6769b, hsa-mir-6090, hsa-mir-4437, hsa-mir-10522, hsa-mir-5047, hsa-mir-4425, hsa-mir-27b, hsa-mir-10392, hsa-mir-6880, hsa-mir-487b, hsa-mir-4322,
hsa-mir-7851, hsa-mir-1237, hsa-mir-1302-10, hsa-mir-3202-2, hsa-mir-1185-2, hsa-mir-181d, hsa-mir-24-1, hsa-mir-98, hsa-mir-3188, hsa-mir-326, hsa-mir-5010, hsa-mir-5093, hsa-mir-197, hsa-mir-6077, hsa-mir-6889, hsa-mir-3960, hsa-mir-12119, hsa-mir-6810, hsa-mir-200c, hsa-mir-606, hsa-mir-4497, hsa-mir-1284, hsa-mir-99a, hsa-mir-6740, hsa-mir-4464,
hsa-mir-3173, hsa-mir-3145, hsa-mir-6511a-1, hsa-mir-4260, hsa-mir-941-1, hsa-mir-33b, hsa-mir-3164, hsa-mir-4296, hsa-mir-941-2, hsa-mir-99b, hsa-mir-544a, hsa-mir-642a, hsa-mir-11401, hsa-mir-5704, hsa-mir-4304, hsa-mir-6782, hsa-mir-12136, hsa-mir-6861, hsa-mir-381, hsa-let-7d, hsa-mir-3686, hsa-mir-3174, hsa-mir-3945, hsa-mir-3671, hsa-mir-8075,
hsa-mir-3928, hsa-mir-12128, hsa-mir-24-2, hsa-mir-550b-1, hsa-mir-3619, hsa-mir-3688-2, hsa-mir-4672, hsa-mir-943, hsa-mir-3187, hsa-mir-125b-2, hsa-mir-4667, hsa-mir-6787, hsa-mir-618, hsa-let-7b, hsa-mir-4487, hsa-let-7a-3, hsa-mir-10399, hsa-mir-4660, hsa-mir-4444-1, hsa-mir-4703, hsa-mir-29b-2, hsa-let-7f-2, hsa-mir-616, hsa-mir-941-4, hsa-mir-3908,
hsa-mir-6764, hsa-mir-4728, hsa-mir-4285, hsa-mir-5684, hsa-mir-6132, hsa-mir-718, hsa-mir-3921, hsa-mir-6515, hsa-mir-422a, hsa-mir-548au, hsa-mir-550a-3, hsa-mir-4677, hsa-mir-6715b, hsa-mir-941-3, hsa-mir-6746, hsa-mir-6770-1, hsa-mir-4256, hsa-mir-124-1, hsa-mir-151a, hsa-mir-3925, hsa-let-7a-1, hsa-mir-1302-2, hsa-mir-141, hsa-mir-28, hsa-mir-6724-1,
hsa-mir-4648, hsa-mir-1538, hsa-mir-4489, hsa-mir-2115, hsa-mir-1303, hsa-mir-125a, hsa-mir-3649, hsa-mir-4783, hsa-mir-4761, hsa-mir-4522, hsa-mir-3714, hsa-mir-4505, hsa-mir-548at, hsa-mir-4504, hsa-mir-4736, hsa-mir-4515, hsa-mir-4289, hsa-mir-3675, hsa-mir-10398, hsa-mir-330, hsa-mir-548h-2, hsa-mir-181c, hsa-mir-3919, hsa-mir-12133, hsa-mir-548aw,
hsa-mir-4488, hsa-mir-3652, hsa-mir-10397, hsa-mir-3137, hsa-mir-4655, hsa-mir-6717, hsa-mir-4772, hsa-mir-3678, hsa-mir-4439, hsa-mir-564, hsa-mir-2355, hsa-mir-4632, hsa-mir-548ar, hsa-mir-548s, hsa-mir-4751, hsa-mir-3912, hsa-mir-11400, hsa-mir-4747, hsa-mir-6814, hsa-mir-3134, hsa-mir-3927, hsa-mir-128-2, hsa-mir-3190, hsa-mir-597, hsa-mir-190a,
hsa-mir-4516, hsa-mir-153-2, hsa-mir-3186, hsa-mir-1843, hsa-mir-6728, hsa-mir-3944, hsa-mir-1184-1, hsa-mir-568, hsa-mir-922, hsa-mir-9903, hsa-mir-4638, hsa-mir-181b-2, hsa-mir-6835, hsa-mir-219a-1, hsa-mir-6777, hsa-mir-548z, hsa-mir-4530, hsa-mir-4743, hsa-mir-3180-1, hsa-mir-6830, hsa-mir-759, hsa-mir-23b, hsa-mir-27a, hsa-mir-4745, hsa-mir-345,
hsa-mir-6854, hsa-mir-595, hsa-mir-1469, hsa-mir-4710, hsa-mir-4680, hsa-mir-4669, hsa-mir-196a-2, hsa-mir-6762, hsa-mir-7114, hsa-mir-6823, hsa-mir-7850, hsa-mir-4729, hsa-mir-3193, hsa-let-7c, hsa-mir-4442, hsa-mir-6763, hsa-mir-4796, hsa-mir-6080, hsa-mir-760, hsa-mir-889, hsa-mir-4513, hsa-mir-5188, hsa-mir-6086, hsa-mir-6813, hsa-mir-6819,
hsa-mir-371b, hsa-mir-563, hsa-mir-548u, hsa-mir-3183, hsa-mir-10396a, hsa-mir-6859-2, hsa-mir-4746, hsa-mir-4665, hsa-mir-6796, hsa-mir-5571, hsa-mir-3664, hsa-mir-3657, hsa-mir-4794, hsa-mir-5703, hsa-mir-3648-1, hsa-mir-101-1, hsa-mir-146b, hsa-mir-1302-3, hsa-mir-340, hsa-mir-5696, hsa-mir-2276, hsa-let-7f-1, hsa-mir-539, hsa-mir-5693, hsa-mir-3648-2,
hsa-mir-5189, hsa-mir-6081, hsa-mir-4734, hsa-mir-617, hsa-mir-7-1, hsa-mir-10401, hsa-mir-1289-1, hsa-mir-3680-2, hsa-mir-1976, hsa-mir-29c, hsa-mir-4785, hsa-let-7e, hsa-mir-4514, hsa-mir-4310, hsa-mir-604, hsa-mir-6732, hsa-mir-7845, hsa-mir-3143, hsa-mir-9898, hsa-mir-320e, hsa-mir-26a-2, hsa-mir-4763

Level 2: binding at a promoter supported by high-throughput data (285):
hsa-let-7g, hsa-let-7i, hsa-mir-101-2, hsa-mir-103a-1, hsa-mir-103a-2, hsa-mir-106b, hsa-mir-107, hsa-mir-1183, hsa-mir-1200, hsa-mir-1226, hsa-mir-1227, hsa-mir-1229, hsa-mir-1236, hsa-mir-1243, hsa-mir-1244-1, hsa-mir-1248, hsa-mir-1255a, hsa-mir-1273c, hsa-mir-1273d, hsa-mir-1278, hsa-mir-1281, hsa-mir-1286, hsa-mir-1288, hsa-mir-1292, hsa-mir-1293,
hsa-mir-1294, hsa-mir-1296, hsa-mir-1302-11, hsa-mir-1302-4, hsa-mir-1306, hsa-mir-142, hsa-mir-1537, hsa-mir-155, hsa-mir-15a, hsa-mir-16-1, hsa-mir-17, hsa-mir-1825, hsa-mir-185, hsa-mir-18a, hsa-mir-1908, hsa-mir-191, hsa-mir-1914, hsa-mir-193a, hsa-mir-199b, hsa-mir-19a, hsa-mir-19b-1, hsa-mir-20a, hsa-mir-21, hsa-mir-210, hsa-mir-218-1,
hsa-mir-221, hsa-mir-222, hsa-mir-223, hsa-mir-2278, hsa-mir-25, hsa-mir-26b, hsa-mir-301a, hsa-mir-30b, hsa-mir-30d, hsa-mir-3115, hsa-mir-3121, hsa-mir-3125, hsa-mir-3128, hsa-mir-3133, hsa-mir-3150a, hsa-mir-3154, hsa-mir-3155a, hsa-mir-3157, hsa-mir-3160-1, hsa-mir-3165, hsa-mir-3176, hsa-mir-3177, hsa-mir-3191, hsa-mir-3198-1, hsa-mir-3199-2,
hsa-mir-320b-2, hsa-mir-33a, hsa-mir-342, hsa-mir-3605, hsa-mir-3613, hsa-mir-3614, hsa-mir-3618, hsa-mir-3658, hsa-mir-365b, hsa-mir-3662, hsa-mir-3677, hsa-mir-3680-1, hsa-mir-3684, hsa-mir-3690-1, hsa-mir-3692, hsa-mir-378a, hsa-mir-378e, hsa-mir-3917, hsa-mir-3922, hsa-mir-3939, hsa-mir-3941, hsa-mir-3973, hsa-mir-424, hsa-mir-425, hsa-mir-4263,
hsa-mir-4292, hsa-mir-4306, hsa-mir-4315-2, hsa-mir-4323, hsa-mir-4420, hsa-mir-4422, hsa-mir-4424, hsa-mir-4434, hsa-mir-4435-1, hsa-mir-4435-2, hsa-mir-4448, hsa-mir-4451, hsa-mir-4457, hsa-mir-4459, hsa-mir-4467, hsa-mir-4476, hsa-mir-4480, hsa-mir-4485, hsa-mir-4506, hsa-mir-450a-1, hsa-mir-450a-2, hsa-mir-450b, hsa-mir-4511, hsa-mir-4512, hsa-mir-4518,
hsa-mir-4523, hsa-mir-4526, hsa-mir-454, hsa-mir-4540, hsa-mir-4637, hsa-mir-4639, hsa-mir-4641, hsa-mir-4644, hsa-mir-4646, hsa-mir-4647, hsa-mir-4651, hsa-mir-4657, hsa-mir-4668, hsa-mir-4671, hsa-mir-4673, hsa-mir-4684, hsa-mir-4685, hsa-mir-4688, hsa-mir-4698, hsa-mir-4707, hsa-mir-4714, hsa-mir-4720, hsa-mir-4721, hsa-mir-4725, hsa-mir-4726,
hsa-mir-4727, hsa-mir-4738, hsa-mir-4741, hsa-mir-4744, hsa-mir-4749, hsa-mir-4755, hsa-mir-4756, hsa-mir-4762, hsa-mir-4769, hsa-mir-4777, hsa-mir-4781, hsa-mir-4782, hsa-mir-4784, hsa-mir-4786, hsa-mir-4804, hsa-mir-484, hsa-mir-499a, hsa-mir-5001, hsa-mir-5006, hsa-mir-5009, hsa-mir-503, hsa-mir-5090, hsa-mir-5091, hsa-mir-5094, hsa-mir-5096,
hsa-mir-5190, hsa-mir-5194, hsa-mir-542, hsa-mir-548a-3, hsa-mir-548ac, hsa-mir-548c, hsa-mir-548d-1, hsa-mir-548n, hsa-mir-550a-1, hsa-mir-550a-2, hsa-mir-555, hsa-mir-5581, hsa-mir-5585, hsa-mir-5586, hsa-mir-5587, hsa-mir-5688, hsa-mir-569, hsa-mir-5690, hsa-mir-5697, hsa-mir-581, hsa-mir-582, hsa-mir-586, hsa-mir-590, hsa-mir-591, hsa-mir-607,
hsa-mir-6070, hsa-mir-612, hsa-mir-6125, hsa-mir-613, hsa-mir-620, hsa-mir-621, hsa-mir-628, hsa-mir-647, hsa-mir-648, hsa-mir-6502, hsa-mir-6503, hsa-mir-6506, hsa-mir-6509, hsa-mir-6512, hsa-mir-6513, hsa-mir-6516, hsa-mir-658, hsa-mir-661, hsa-mir-671, hsa-mir-6726, hsa-mir-6730, hsa-mir-6734, hsa-mir-6738, hsa-mir-6741, hsa-mir-6743,
hsa-mir-6751, hsa-mir-6766, hsa-mir-6771, hsa-mir-6772, hsa-mir-6779, hsa-mir-6781, hsa-mir-6783, hsa-mir-6789, hsa-mir-6794, hsa-mir-6802, hsa-mir-6803, hsa-mir-6804, hsa-mir-6816, hsa-mir-6817, hsa-mir-6818, hsa-mir-6821, hsa-mir-6822, hsa-mir-6825, hsa-mir-6832, hsa-mir-6847, hsa-mir-6848, hsa-mir-6852, hsa-mir-6853, hsa-mir-6856, hsa-mir-6859-1,
hsa-mir-6859-3, hsa-mir-6864, hsa-mir-6865, hsa-mir-6866, hsa-mir-6869, hsa-mir-6871, hsa-mir-6874, hsa-mir-6877, hsa-mir-6878, hsa-mir-6881, hsa-mir-6882, hsa-mir-6883, hsa-mir-6886, hsa-mir-6892, hsa-mir-7108, hsa-mir-7109, hsa-mir-7111, hsa-mir-7161, hsa-mir-761, hsa-mir-762, hsa-mir-765, hsa-mir-766, hsa-mir-7847, hsa-mir-7848, hsa-mir-7853,
hsa-mir-7976, hsa-mir-8066, hsa-mir-8072, hsa-mir-8082, hsa-mir-8085, hsa-mir-877, hsa-mir-92a-1, hsa-mir-93, hsa-mir-937, hsa-mir-940
